chronic inflammatory demyelinating polyradiculoneuropathy
Mus musculus, Rat Genome Database disease ontology annotations

An autoimmune disease of peripheral nervous system that is characterized by inflammation of nerve roots and peripheral nerves and destruction of the fatty protective covering (myelin sheath) over the nerves. This affects how fast the nerve signals are transmitted and leads to loss of nerve fibers.

Identifier: DOID:5213
Synonyms: chronic inflammatory demyelinating polyneuropathy; chronic inflammatory polyradiculoneuropathies; Chronic Inflammatory Polyradiculoneuropathy; Chronic Inflammatory Polyradiculopathies; Chronic Inflammatory Polyradiculopathy; CIDP
Parent terms: is a autoimmune disease of peripheral nervous system; is a polyradiculoneuropathy; is a demyelinating polyneuropathy
Evidence codes: IEP expression pattern; IMP mutant phenotype; ISO sequence orthology

Genes annotated directly (3):
- Mmp9 (matrix metallopeptidase 9): ISO PMID:10408538
- Ccl28 (C-C motif chemokine ligand 28): IMP PMID:19050296
- Ccl5 (C-C motif chemokine ligand 5): IEP PMID:19050296
